microRNA set: GUCACUC
Species: Homo sapiens
Database: miEAA, miRBase Seed family mature

microRNAs (1):
- hsa-miR-668-3p
